regulation of programmed necrotic cell death
Homo sapiens, miEAA, miRPathDB GO Biological process mature

microRNAs (3):
hsa-miR-362-5p, hsa-miR-34a-5p, hsa-miR-191-5p
